Organism: Mus musculus
Source: Enrichr library Allen Brain Atlas
Set type: genes expressed above or below the brain average in a brain structure
Resource: http://www.brain-map.org/

Up-regulated or higher (301):
Abca9, Abcc6, Adcy5, ADH1C, Adora2a, Agrp, Ak7, Alcam, Aldh4a1, Ano1, Ano2, Apold1, Aqp8, Arhgap25, Ascl1, Aspm, Atp2b4, Bcl11b, Bhlhb9, C11ORF91, C11ORF96, C12ORF60, C1ORF115, C1ORF189, C1ORF192,
C1qtnf3, C20ORF96, C2ORF40, C2ORF44, C2ORF61, Cacna2d2, Cacng5, Cacng8, Cpb1, Carf, Cartpt, Ccdc157, Ccdc78, Ccl5, Ccnd2, Cdc20, Cdh8, Cdhr4, Cdkl3, Cemip2, Cfap65, Chn2, Chst10, Chst7, Clec5a,
Clic4, Cltrn, Col15a1, Col23a1, Col25a1, Col6a1, Col9a3, Cotl1, Cpne5, Cpne8, Crhr2, Csn3, Csrnp3, Cuzd1, Cxcl14, Cxcl5, Cysltr2, Dek, Dgat2, Dgkb, Dgkg, Diaph1, Dlk2, Dlx6, Dnaaf4,
Dnali1, Dock10, Dock4, Drd2, Dtl, Dynlrb2, Ecel1, Eci1, Edn1, Efhc1, Efs, Elfn1, Eml3, Eno4, Entpd8, Eomes, Ephx2, Eri1, Ezr, F5, Fem1c, Fgfbp1, Folr1, Foxj1, Frmpd2,
Fubp1, Fut7, Gabrg1, Gabrg3, Gad1, Gad2, Galnt13, Galr1, Gbx1, Gdpd2, Gfra1, Glp1r, Glt6d1, Gnai2, Gnal, Gnrh1, Gpc3, Gpr6, Gpr88, Gprc5a, Gprin3, Grk5, Grtp1, Ngb, Guf1,
Hc, Heatr1, Htr1a, Hunk, Hydin, Id4, Idh2, Il18rap, Il4i1, Ing2, Insrr, Iqcg, Isl1, Ivns1abp, Kcnab1, Kcnip2, Kcnj2, Kctd12, KIAA1211L, Kiss1r, Lancl3, Leo1, Lhx6, Lmnb1, Lpar5,
Lratd1, Lrrc36, Ltk, Ly6h, Lypd1, Lzts1, Magel2, Man1a, Map3k1, Mapk15, Matn2, Mc3r, Mfap3, Mfge8, MGC50722, Mid2, Mrps11, Msrb3, Musk, Myo10, Myo5b, Mzf1, Naaa, Nab1, Necab2,
Ngfr, Nmrk2, Npas2, Nrp2, Ntrk1, Nts, Nxph2, Odad2, Odf1, Or51i2, P3h3, Palmd, Parp4, Pcdhac1, Pcdhb1, Pde10a, Pde9a, Pdik1l, Peg10, Penk, Pex7, Pgap1, Pgls, Phactr2, Pla2g4f,
Plb1, Plce1, Plekha7, Pnoc, Postn, Ppp1r42, Prc1, Prkca, Prkcd, Prlr, Psma8, Ptpdc1, Pus3, Rab3b, Ralyl, Rarb, Rarres2, Rasd2, Rbbp6, Rdh5, Reg4, Rerg, Rest, Rgs2, Rgs20,
Rgs9, Rhpn1, Ric8b, Ripor2, Rnf20, Rrm2, Rxfp3, S1pr1, Saxo4, Scgb3a2, Scn3a, Scn5a, Sema5a, Shisa6, Slc10a2, Slc10a4, Slc12a1, Slc22a2, Slc32a1, Slc35f1, Slc6a1, Slc8a1, Smurf2, Snx33, Sowaha,
Sox2, Sp8, Spag11b, Spata18, Spg21, Spink1, Spock3, Srebf1, Ssbp4, STRA13, Sulf2, Syt14, Syt4, Tbk1, Tceanc, Polk, Tfpi2, Tgfb2, Thbs4, Tiam2, Tifa, Tm4sf20, Tmc7, TMEM110-MUSTN1, Tmem131l,
Tnfsf15, Tpd52l1, Tpo, Tprkb, Trhde, Trp53, Trpc4, Tspan15, Ttc21a, Ttll8, Uhrf2, Unc5cl, Unc79, Uts2, Whrn, Xkr9, Xpo1, Xpr1, Zbtb20, Zcchc12, Zdbf2, Zdhhc7, Zfp207, Zfp521, Zic1,
Zic2

Down-regulated or lower (300):
Ccr7 Ypel5 Pcdhb12 Tsen2 Dcp2 Kif7 Ghsr C1ORF216 Zfp704 Armc7 Fibin Snap91 Ubash3b Dram2 Rad54l2 Arsa Tmem43 Abcf1 Ndufa8 Txndc15 Ggct Rap1gap2 Sec24b Ubr4 Crybb2
Txnl4b Mtf1 Rigi C1ORF159 Jrk Acox3 Tmem184c Samd15 Ndufb3 Dexi Alkbh5 Rbm8a Csrp3 Zscan29 Carmil2 Cmtm3 Snap23 Noazfp Ei24 Fzd9 Rgp1 Scx Zfp24 Tex2 Pdk3
Zbtb24 Kctd18 Adcy3 Gatad2a Fbxo2 Abcc10 Aaas Psmd10 Sall2 Srp54a Nkain1 Smcr8 Hmox2 Erbb2 Poglut1 Glrx5 Aen Fnip2 Cbx8 Zcchc2 Rtn2 Mrpl11 Jund KIAA0196 Ddi2
Mrps27 Prph Rxrb Cryba1 Gps2 Gnpda1 Scel Ulk1 Aoah Otud7b Zfhx4 Lig3 Wdr70 Cytl1 Mrpl51 Ciapin1 Pars2 Coq10a Mlec Washc4 Csnk1g2 Abhd11 Csrnp1 Cript Tle6
Stk35 Htra2 Gdf7 Pxn Obscn Tfb1m Zc3hc1 Tgfb3 Ap4b1 Pdrg1 Gnb5 S1pr2 Nhlrc1 Mreg Golt1b Zfp354c Smyd2 Hps3 Tas2r139 Rgs19 Mrgprf Mgarp Lipt2 Rab9b Prmt7
Lypla2 Rpa1 Mrps18b Fhip2a Uck2 Stoml2 ZNF358 Mob2 Allc Mrpl22 Gnat1 Sgpp2 Pcbd1 Rbm38 Shprh Ttc33 Dnajc25 Asb13 Fsd1l Vwc2 Slc9a8 Alkbh2 Romo1 Rbks Yif1b
Bend6 Dnajc12 Tmprss4 Dcps Kcns3 Numa1 Ttll7 Cpne1 Dscam Lysmd2 Mettl6 Arl6ip4 Sord Ddx56 Ankrd33 Pomp C5ORF22 Samm50 Gas2 Lrrn4cl Ankib1 Sec31a Bcl2 Ndufb2 Cacna1c
Scrg1 Ttc4 Zkscan6 Gle1 Aimp1 Pycr3 Zfp106 Mmaa Rnd1 Chchd5 C1ORF198 Tlx3 Pcdha7 Ccdc8 Ccdc127 Commd9 Cdk2ap1 Bfar Yeats2 Rara Extl2 Mul1 Pctp Pklr Mrps25
Clasp1 Letm1 Skap2 Siglece Slc6a8 Agap1 Zfp512 Sstr3 Ccdc22 Grb7 Mrm1 Edf1 Tpp1 Fam199x Tmem134 Plk1 Kbtbd3 Hlcs Pno1 Pole3 Kif26b Mrps34 Gpatch3 Lamtor2 Idi1
Septin5 Sdsl Snph Vps18 C9ORF156 Prpf8 Klc4 Arhgdig Ythdf1 Gng3 Ankrd9 C1ORF131 Prrg2 KIAA0586 Optn Arhgap24 Kif3c Pdgfa Gls2 Iqgap1 Hdhd2 Epm2a Uba3 Capn3 Hps6
Spire2 Rnf170 Usp32 Rbfa Paqr7 Galk2 Chchd7 Wnt1 Eml2 Ccdc102a Mrpl39 Pnpla7 Snf8 Rfx7 Uncx Denr Aire C10ORF71 Guca2b Idnk Wnt9a Arl4c Timm8a1 Ak3 Coasy
Adgrg2 Psmf1 Rps6ka6 Ppp2r3c Ikbkb Kcnn1 Rassf5 Dffa Bcl7b Anapc1 Xk Ube3b Nkrf Opa3 Sdhd Rxfp4 Nop53 Irf9 Ubxn8 Fat1 Mon1a Hmbox1 Sirt5 Anks6 Rabgef1

Gene set: subpallial septum
